Organism: Homo sapiens
Source: Gene Ontology annotations
Aspect: molecular function
Evidence codes: EXP inferred from experiment; IBA biological aspect of ancestor; IEA electronic annotation; IMP mutant phenotype; ISS sequence or structural similarity; NAS non-traceable author statement

Genes annotated directly (2):
- PGK1: enables, EXP PMID:1278465; EXP PMID:30323285; EXP PMID:5009693; IMP PMID:7391028; 3 more
- PGK2: enables, NAS PMID:3453121; IEA; ISS; IBA

GO term: phosphoglycerate kinase activity
Catalysis of the reaction: 3-phospho-D-glycerate + ATP = 3-phospho-D-glyceroyl phosphate + ADP + H+.
Identifier: GO:0004618
Parent terms: is a kinase activity; is a phosphotransferase activity, carboxyl group as acceptor
